# DYRK1A

Organism: Homo sapiens
Source: miEAA, miRTarBase mature

microRNAs (44):
- hsa-miR-1246
- hsa-miR-1270
- hsa-miR-1271-3p
- hsa-miR-143-5p
- hsa-miR-148a-3p
- hsa-miR-192-5p
- hsa-miR-2113
- hsa-miR-215-5p
- hsa-miR-224-3p
- hsa-miR-2682-3p
- hsa-miR-26a-5p
- hsa-miR-26b-5p
- hsa-miR-298
- hsa-miR-30a-3p
- hsa-miR-30d-3p
- hsa-miR-30e-3p
- hsa-miR-3135a
- hsa-miR-3152-5p
- hsa-miR-3157-5p
- hsa-miR-3165
- hsa-miR-324-5p
- hsa-miR-335-3p
- hsa-miR-335-5p
- hsa-miR-3944-5p
- hsa-miR-455-5p
- hsa-miR-4683
- hsa-miR-4690-3p
- hsa-miR-4716-5p
- hsa-miR-522-3p
- hsa-miR-550a-3-5p
- hsa-miR-550a-5p
- hsa-miR-550b-2-5p
- hsa-miR-5680
- hsa-miR-5685
- hsa-miR-5692a
- hsa-miR-620
- hsa-miR-6781-3p
- hsa-miR-6836-3p
- hsa-miR-6844
- hsa-miR-6880-5p
- hsa-miR-7151-5p
- hsa-miR-8071
- hsa-miR-92a-3p
- hsa-miR-99b-5p
